GDF1 (Homo sapiens): relations recorded in curated interaction databases

GDF1 interacts with CANX (BioGRID) [PMID 35271311]; HTR4 (IntAct/BioGRID) [PMID 28298427].